Compound: PD228024
Species: Homo sapiens
Database: Probes & Drugs

Targets (4):
- IMPA1 (inositol monophosphatase 1): biochemical pActivity 6.05
- RORC (RAR related orphan receptor C): biochemical pActivity 5.55
- PHKA2 (phosphorylase kinase regulatory subunit alpha 2): biochemical pActivity 4.65
- MAPT (microtubule associated protein tau): biochemical pActivity 4.8
